Organism: Mus musculus
Source: MSigDB 2026.2.Mm, GO biological process

Members (38):
- Agtr1a (angiotensin II receptor, type 1a)
- Pde1a (phosphodiesterase 1A, calmodulin-dependent)
- Stk4 (serine/threonine kinase 4)
- Edn1 (endothelin 1)
- Gsk3b (glycogen synthase kinase 3 beta)
- Grp (gastrin releasing peptide)
- Foxo1 (forkhead box O1)
- Rbpj (recombination signal binding protein for immunoglobulin kappa J region)
- Bag1 (BCL2-associated athanogene 1)
- Cftr (CF transmembrane conductance regulator)
- Adcy10 (adenylate cyclase 10)
- Map2k5 (mitogen-activated protein kinase kinase 5)
- Mapk7 (mitogen-activated protein kinase 7)
- Il12a (interleukin 12a)
- E2f3 (E2F transcription factor 3)
- Mfn2 (mitofusin 2)
- Il12b (interleukin 12b)
- Arrb2 (arrestin, beta 2)
- Map2k4 (mitogen-activated protein kinase kinase 4)
- Stub1 (STIP1 homology and U-Box containing protein 1)
- Esr1 (estrogen receptor 1 (alpha))
- Ifng (interferon gamma)
- Pparg (peroxisome proliferator activated receptor gamma)
- Sod2 (superoxide dismutase 2, mitochondrial)
- Slc7a5 (solute carrier family 7 (cationic amino acid transporter, y+ system), member 5)
- Pdcd4 (programmed cell death 4)
- Apoh (apolipoprotein H)
- Atf4 (activating transcription factor 4)
- Dipk2a (divergent protein kinase domain 2A)
- Rbm10 (RNA binding motif protein 10)
- Lypd3 (Ly6/Plaur domain containing 3)
- Cdkn2a (cyclin dependent kinase inhibitor 2A)
- Lrp6 (low density lipoprotein receptor-related protein 6)
- Dnmt1 (DNA methyltransferase 1)
- Sirt1 (sirtuin 1)
- Igf1 (insulin-like growth factor 1)
- Prnp (prion protein)
- Gria4 (glutamate receptor, ionotropic, AMPA4 (alpha 4))

Set: GOBP_SMOOTH_MUSCLE_CELL_APOPTOTIC_PROCESS
smooth muscle cell apoptotic process
Exact source: GO:0034390
